Organism: Schizosaccharomyces pombe
Source: PomBase single-locus phenotype annotations

Genes whose perturbation gives this phenotype (1):
- hxk2 (hexokinase 2): hxk2-N196S (amino_acid_mutation, Not assayed or wild type, Substance quantification) PMID:9790975

Phenotype: decreased glucose binding
A molecular function phenotype in which occurrence of glucose binding by a gene product (usually a protein) in a mutant is decreased. The affected gene product may be encoded by the mutated gene, or by a different gene.
Identifier: FYPO:0002247
Synonyms: reduced glucose binding
Parent terms: is a abnormal monosaccharide binding
